microtubule plus end polymerase activity
Sus scrofa, Gene Ontology annotations

Catalysis of the transfer of tubulin dimers to the plus end of a microtubule. The reaction is reversible depending on the availability of dimers.

Identifier: GO:0061863
Parent terms: is a transferase activity; is a catalytic activity, acting on a protein
Aspect: molecular function
Evidence codes: IBA biological aspect of ancestor; IEA electronic annotation

Genes annotated directly (1):
- CKAP5 (cytoskeleton associated protein 5): enables, IEA; IBA
